# DDR1-DT

Organism: Homo sapiens
Source: Enrichr library lncHUB lncRNA Co-Expression
Set type: genes whose expression correlates most with the named gene across public RNA-seq samples
Resource: https://amp.pharm.mssm.edu/lnchub/

Genes (100):
- OR5A1 (olfactory receptor family 5 subfamily A member 1)
- FAM221B (family with sequence similarity 221 member B)
- GOLGA6C (golgin A6 family member C)
- CATSPER4 (cation channel sperm associated 4)
- TAAR5 (trace amine associated receptor 5)
- SLC19A4P (solute carrier family 19 member 4, pseudogene)
- PCDHB1 (protocadherin beta 1)
- TEX54 (testis expressed 54)
- PFKFB4 (6-phosphofructo-2-kinase/fructose-2,6-biphosphatase 4)
- OR9Q1 (olfactory receptor family 9 subfamily Q member 1)
- ASB18 (ankyrin repeat and SOCS box containing 18)
- MMS22L (MMS22 like, DNA repair protein)
- OR6C65 (olfactory receptor family 6 subfamily C member 65)
- GOLGA6A (golgin A6 family member A)
- POLQ (DNA polymerase theta)
- CST8 (cystatin 8)
- DAOA (D-amino acid oxidase activator)
- GJD4 (gap junction protein delta 4)
- KCNJ14 (potassium inwardly rectifying channel subfamily J member 14)
- EZHIP (EZH inhibitory protein)
- TMEM271 (transmembrane protein 271)
- SLC35G3 (solute carrier family 35 member G3)
- OR5W2 (olfactory receptor family 5 subfamily W member 2)
- OR8H2 (olfactory receptor family 8 subfamily H member 2)
- CCT6A (chaperonin containing TCP1 subunit 6A)
- RSRC1 (arginine and serine rich coiled-coil 1)
- DEPDC4 (DEP domain containing 4)
- SLC35G5 (solute carrier family 35 member G5)
- EME1 (essential meiotic structure-specific endonuclease 1)
- SHOX (SHOX homeobox)
- ZNG1F (Zn regulated GTPase metalloprotein activator 1F)
- USP17L23 (ubiquitin specific peptidase 17 like family member 23)
- PRSS37 (serine protease 37)
- UBE3D (ubiquitin protein ligase E3D)
- PSMD12 (proteasome 26S subunit, non-ATPase 12)
- ENTHD1 (ENTH domain containing 1)
- PUS7 (pseudouridine synthase 7)
- OR5AP2 (olfactory receptor family 5 subfamily AP member 2)
- CYLC2 (cylicin 2)
- USP17L18 (ubiquitin specific peptidase 17 like family member 18)
- OR6K6 (olfactory receptor family 6 subfamily K member 6)
- TMPRSS12 (transmembrane serine protease 12)
- OR4K2 (olfactory receptor family 4 subfamily K member 2)
- USP17L26 (ubiquitin specific peptidase 17 like family member 26)
- SEC14L3 (SEC14 like lipid binding 3)
- CBLL2 (Cbl proto-oncogene like 2)
- USP17L5 (ubiquitin specific peptidase 17 like family member 5)
- OR6S1 (olfactory receptor family 6 subfamily S member 1)
- OR8U3 (olfactory receptor family 8 subfamily U member 3)
- OR7A17 (olfactory receptor family 7 subfamily A member 17)
- VCPKMT (valosin containing protein lysine methyltransferase)
- DEFB105A (defensin beta 105A)
- KIR3DX1 (killer cell immunoglobulin like receptor, three Ig domains X1 (pseudogene))
- DDIAS (DNA damage induced apoptosis suppressor)
- OR10K1 (olfactory receptor family 10 subfamily K member 1)
- CCDC166 (coiled-coil domain containing 166)
- GLT6D1 (glycosyltransferase 6 domain containing 1)
- GOLGA6L2 (golgin A6 family like 2)
- DAND5 (DAN domain BMP antagonist family member 5)
- GOLGA6B (golgin A6 family member B)
- GOLGA8G (golgin A8 family member G)
- LYPD4 (LY6/PLAUR domain containing 4)
- ZIM3 (zinc finger imprinted 3)
- CDC45 (cell division cycle 45)
- DSG4 (desmoglein 4)
- NTMT2 (N-terminal Xaa-Pro-Lys N-methyltransferase 2)
- KIF14 (kinesin family member 14)
- XPNPEP3 (X-prolyl aminopeptidase 3)
- GSTT4 (glutathione S-transferase theta 4)
- DMRTC2 (DMRT like family C2)
- EXD1 (exonuclease 3'-5' domain containing 1)
- RBMX2 (RNA binding motif protein X-linked 2)
- TRIM75 (tripartite motif containing 75)
- RPS6KA5 (ribosomal protein S6 kinase A5)
- DBF4 (DBF4-CDC7 kinase regulatory subunit)
- PROP1 (PROP paired-like homeobox 1)
- OR10K2 (olfactory receptor family 10 subfamily K member 2)
- DEFB110 (defensin beta 110)
- SPATA31D4 (SPATA31 subfamily D member 4)
- DEFB118 (defensin beta 118)
- KIF23 (kinesin family member 23)
- DKKL1 (dickkopf like acrosomal protein 1)
- PRDM7 (PR/SET domain 7)
- TMEM225 (transmembrane protein 225)
- GOLGA8F (golgin A8 family member F)
- FBXO48 (F-box protein 48)
- MEMO1 (mediator of cell motility 1)
- SLC36A3 (solute carrier family 36 member 3)
- RAD54L (RAD54 like)
- CRX (cone-rod homeobox)
- OR2B3 (olfactory receptor family 2 subfamily B member 3)
- ZWILCH (zwilch kinetochore protein)
- OR10C1 (olfactory receptor family 10 subfamily C member 1)
- RUMY1 (regulator of UNG2 and MKLN1 interacting yippee protein 1)
- SPATA3 (spermatogenesis associated 3)
- NFILZ (NFIL3 like basic leucine zipper)
- GOLGA6D (golgin A6 family member D)
- MCM8 (minichromosome maintenance 8 homologous recombination repair factor)
- SLC35G4 (solute carrier family 35 member G4)
- RBL1 (RB transcriptional corepressor like 1)
